# Neonatal hemochromatosis

Organism: Homo sapiens
Source: Enrichr library Rare Diseases AutoRIF Gene Lists
Set type: genes associated with a disease
Resource: https://amp.pharm.mssm.edu/geneshot/

Genes (30):
- AKR1D1 (aldo-keto reductase family 1 member D1)
- HJV (hemojuvelin BMP co-receptor)
- AGT (angiotensinogen)
- PDC (phosducin)
- HEPH (hephaestin)
- DMRT1 (doublesex and mab-3 related transcription factor 1)
- HP (haptoglobin)
- SOX9 (SRY-box transcription factor 9)
- HFE (homeostatic iron regulator)
- ABO (ABO, alpha 1-3-N-acetylgalactosaminyltransferase and alpha 1-3-galactosyltransferase)
- HAMP (hepcidin antimicrobial peptide)
- VIT (vitrin)
- CYP7B1 (cytochrome P450 family 7 subfamily B member 1)
- SHH (sonic hedgehog signaling molecule)
- CD68 (CD68 molecule)
- GLI2 (GLI family zinc finger 2)
- BAD (BCL2 associated agonist of cell death)
- SPP1 (secreted phosphoprotein 1)
- DGUOK (deoxyguanosine kinase)
- RFX6 (regulatory factor X6)
- CPS1 (carbamoyl-phosphate synthase 1)
- KRT19 (keratin 19)
- DCD (dermcidin)
- RELA (RELA proto-oncogene, NF-kB subunit)
- UNC13D (unc-13 homolog D)
- RO60 (Ro60, Y RNA binding protein)
- AFP (alpha fetoprotein)
- GPI (glucose-6-phosphate isomerase)
- EPCAM (epithelial cell adhesion molecule)
- KRT7 (keratin 7)
